T cell, Cornea
Homo sapiens, CellMarker 2.0

Cell Ontology: CL:0000084
Papers: Molecular Characteristics and Distribution of Adult Human Corneal Immune Cell Types. Frontiers in immunology 2022 (PMID 35280984)
Tissue: Cornea
Condition: normal

Marker genes (3):
- CD3D (CD3 delta subunit of T-cell receptor complex): experiment (PMID 35280984)
- CD3E (CD3 epsilon subunit of T-cell receptor complex): experiment (PMID 35280984)
- LCK (LCK proto-oncogene, Src family tyrosine kinase): experiment (PMID 35280984)
